FTCD
Homo sapiens, Harmonizome dataset Pathway Commons Protein-Protein Interactions

formimidoyltransferase cyclodeaminase. The protein encoded by this gene is a bifunctional enzyme that channels 1-carbon units from formiminoglutamate, a metabolite of the histidine degradation pathway, to the folate pool. Mutations in this gene are associated with glutamate formiminotransferase deficiency. Alternatively spliced transcript variants have been found for this gene.[provided by RefSeq, Dec 2009] (NCBI Entrez Gene Database, 10841)

Link: http://www.ncbi.nlm.nih.gov/gene/10841
Set type: interacting protein
Association: protein-protein associations from low-throughput or high-throughput protein-protein interaction data
Measurement: association by data aggregation

Genes (2):
- GRB14 (growth factor receptor bound protein 14)
- TNKS2 (tankyrase 2)
